# extracellular matrix organization

Organism: Homo sapiens
Source: miEAA, miRPathDB GO Biological process mature

microRNAs (21):
hsa-miR-124-3p, hsa-miR-133a-3p, hsa-miR-133b, hsa-miR-138-5p, hsa-miR-140-5p, hsa-miR-143-3p, hsa-miR-145-5p, hsa-miR-146a-5p, hsa-miR-199a-3p, hsa-miR-199a-5p, hsa-miR-200c-3p, hsa-miR-203a-5p, hsa-miR-21-5p, hsa-miR-29a-3p, hsa-miR-29b-1-5p, hsa-miR-29b-3p, hsa-miR-29c-3p, hsa-miR-451a, hsa-miR-491-5p, hsa-miR-5003-5p, hsa-miR-9-5p
